Golgi disassembly
Xenopus tropicalis, Gene Ontology annotations

A cellular process that results in the breakdown of a Golgi apparatus that contributes to Golgi inheritance.

Identifier: GO:0090166
Synonyms: Golgi apparatus disassembly
Parent terms: is a Golgi organization; is a organelle disassembly; part of Golgi inheritance
Aspect: biological process
Evidence codes: IBA biological aspect of ancestor

Genes annotated directly (1):
- plk3 (polo-like kinase 3): involved in, IBA
